# zeta DNA polymerase complex

Organism: Sus scrofa
Source: Gene Ontology annotations
Aspect: cellular component
Evidence codes: IBA biological aspect of ancestor; IEA electronic annotation

A heterodimeric DNA polymerase complex that catalyzes error-prone DNA synthesis in contexts such as translesion synthesis and double-stranded break repair. First characterized in Saccharomyces, in which the subunits are Rev3p and Rev7p; a third protein, Rev1p, is often associated with the polymerase dimer.

Genes annotated directly (3):
- MAD2L2 (mitotic arrest deficient 2 like 2): part of, IBA; IEA
- POLD2 (DNA polymerase delta 2, accessory subunit): part of, IEA
- REV3L (REV3 like, DNA directed polymerase zeta catalytic subunit): part of, IEA; IBA

Identifier: GO:0016035
Parent terms: is a DNA polymerase complex
